Organism: Homo sapiens
Source: Comparative Toxicogenomics Database

Marker or mechanism genes (19):
- CCL2 (C-C motif chemokine ligand 2): PMID 30418988
- CCN2 (cellular communication network factor 2): PMID 20939759, 21258935
- DES (desmin): PMID 27651373
- EPO (erythropoietin): PMID 27880037
- FGFRL1 (fibroblast growth factor receptor like 1): PMID 20938900
- FOXC2 (forkhead box C2): PMID 27663689
- FOXF1 (forkhead box F1): PMID 27663689
- FREM1 (FRAS1 related extracellular matrix 1): PMID 23221805, 26382659
- GATA4 (GATA binding protein 4): PMID 23426975
- IGF1R (insulin like growth factor 1 receptor): PMID 20620343, 21433279
- IGF2R (insulin like growth factor 2 receptor): PMID 20620343, 21433279
- INSR (insulin receptor): PMID 21433279
- KCNQ5 (potassium voltage-gated channel subfamily Q member 5): PMID 28189443
- MYOD1 (myogenic differentiation 1): PMID 21258934
- PIM1 (Pim-1 proto-oncogene, serine/threonine kinase): PMID 25812446
- RHOA (ras homolog family member A): PMID 25783350
- STAT3 (signal transducer and activator of transcription 3): PMID 25812446
- WNT11 (Wnt family member 11): PMID 25783350
- WT1 (WT1 transcription factor): PMID 21072664

Disease: Hernias, Diaphragmatic, Congenital
Identifier: MESH:D065630
